Organism: Homo sapiens
Source: Harmonizome dataset GeneRIF Biological Term Annotations
Set type: biological term
Association: gene-biological term associations from literature-supported statements describing functions of genes
Measurement: association by literature curation

Genes (187):
ABCG5, ACOT4, ACOT8, AGL, AR, ARHGAP31, ARRB1, AVPR2, BBS12, BCL2L1, BCR, BRAF, BRCA1, BRCA2, C3, CBL, CDC73, CDH1, CDK1, CHEK1, CHEK2, CLCN5, CLCN7, CLSPN, CNNM4,
COL6A1, COL7A1, CTNNA1, CTSC, CYP17A1, DCP1A, DCP2, DICER1, DNM2, DSG4, EDA, EGFR, EGR1, EHD4, ENAM, ETF1, EXOSC10, EZH2, F11, F12, F2R, FBN1, FBXO6, FCGR2A, FERMT1,
FGD1, FGG, FOXC2, GALNS, GATA1, GATM, GBA1, GJA1, GNAQ, GNS, GP1BA, GP1BB, GSPT1, GSPT2, HBB, HBG2, HERC2, HEXA, HEXB, HIPK2, HNRNPK, HRH1, HSF1, HSP90B1, IFNG,
IKBKB, IL10, IL23R, IL5, INSR, IRF3, ISG15, KCNH2, KCNJ11, KCNQ2, KIT, KLF11, KRIT1, KRT10, KRT12, KRT16, KRT83, LAMA3, LAMB3, LAMC2, LIPH, LRP1, MAP3K3, MAPK1, MAPK3,
MAZ, MC4R, MEN1, MERTK, MIR320A, MMP2, MMP9, MSX1, MT-ATP6, MT-CO1, MT-CO3, MTERF1, MTRF1, MTRF1L, MTTP, MYBPC3, MYCN, MYO7A, NF1, NFKB1, NONO, NR1H4, NR3C1, NR3C2, NTRK2,
OPA1, PABPC1, PAH, PAK1, PAX6, PAX9, PCNA, PEX2, PIBF1, PITX2, PLD2, PPM1B, PPM1D, PROX1, PTPN11, PYGM, RAC2, RAD17, RELA, RHOV, RIGI, RNASEL, RPRD1B, RPS3, RS1,
RYR2, SACS, SERPINA7, SERPINB7, SETX, SH3KBP1, SLC39A4, SNF8, SPG21, SRD5A2, ST3GAL5, STAT1, STIM1, STK11, STX11, TAF1, TIMELESS, TIMP2, TLR4, TNFAIP3, TNFRSF1B, TP53, TP63, TRIM37, TRPC1,
TSG101, TTF2, UPF1, UPF2, UPF3B, USP16, VWF, WAS, WT1, XRN2, YWHAE, ZMPSTE24

Gene list: termination
